# pyruvate metabolic process (GO:0006090)

Organism: Caenorhabditis elegans
Source: WormEnrichr library GO Biological Process 2018
Set type: genes annotated to a Gene Ontology biological process

Genes (17):
aldo-1, gpd-1, gpd-2, gpd-3, gpd-4, gpi-1, hxk-1, hxk-2, hxk-3, men-1, pck-1, pck-2, pck-3, pgk-1, pyk-1, pyk-2, tpi-1
